# pointed-end actin filament capping

Organism: Macaca mulatta
Source: Gene Ontology annotations
Aspect: biological process
Evidence codes: IEA electronic annotation

The binding of a protein or protein complex to the pointed (or minus) end of an actin filament, thus preventing the addition, exchange or removal of further actin subunits.

Genes annotated directly: involved in, IEA (7):
TMOD2 TMOD3 TMOD4 TMOD1 LMOD2 LMOD3 LMOD1

Identifier: GO:0051694
Synonyms: minus-end actin filament capping activity; minus-end F-actin capping activity; pointed-end actin capping activity; pointed-end F-actin capping activity
Parent terms: is a actin filament capping
